Organism: Homo sapiens
Source: miEAA, GO Annotations indirect mature

microRNAs (5):
hsa-miR-122-5p hsa-miR-26a-5p hsa-miR-26b-5p hsa-miR-34a-5p hsa-miR-455-3p

microRNA set: glycoprotein 6-alpha-L-fucosyltransferase activity (GO:0008424)
